# positive regulation of endoplasmic reticulum stress-induced intrinsic apoptotic signaling pathway

Organism: Homo sapiens
Source: Harmonizome dataset GO Biological Process Annotations
Set type: biological process
Association: gene-biological process associations from curated gene annotations
Measurement: association by literature curation

Any process that activates or increases the frequency, rate or extent of an endoplasmic reticulum stress-induced intrinsic apoptotic signaling pathway. (Gene Ontology, GO_1902237)

Genes (7):
SERINC3 SPOP PMAIP1 BCL2L11 DDIT3 NCK1 EIF2AK3

Link: http://amigo.geneontology.org/amigo/term/GO:1902237
